Organism: Saccharomyces cerevisiae
Source: YeastEnrichr library PPI Hubs BioGRID 2018
Set type: interaction partners of the named gene

Genes (58):
AFT1, CCR4, CDC19, CDH1, CEX1, CLN2, CMK1, CMK2, CRZ1, CSM1, FAP7, FAR1, GAL11, GFA1, GSP1, HAA1, HMO1, HO, ISW1, MAE1, MAF1, MIG1, NAB2, NIC96, NUP1,
NUP100, NUP116, NUP133, NUP145, NUP188, NUP2, NUP42, NUP49, NUP57, NUP82, NUP84, PHO4, PSA1, PUF2, PUF3, RFA1, RPA135, RPC82, RPT3, SEC9, SIZ1, SSA4, STE5, SWI5, SWI6,
TUB1, TUB2, UTP8, UTP9, VTS1, WHI5, WSS1, YBR137W

Gene list: MSN5
